Lysine-specific demethylase 2A (KDM2A)
Therapeutic Target Database, literature-reported target

Gene: KDM2A
Synonyms: FBXL11; FBL7; F-box/LRR-repeat protein 11; F-box protein Lilina; F-box protein FBL7; F-box and leucine-rich repeat protein 11; CXXC8; CXXC-type zinc finger protein 8; [Histone-H3]-lysine-36 demethylase 1A; KIAA1004; JmjC domain-containing histone demethylation protein 1A; JHDM1A
EC number: EC 1.14.11.27
Function: Histone demethylase that specifically demethylates 'Lys-36' of histone H3, thereby playing a central role in histone code. Preferentially demethylates dimethylated H3 'Lys-36' residue while it has weak or no activity for mono- and tri-methylated H3 'Lys-36'. May also recognize and bind to some phosphorylated proteins and promote their ubiquitination and degradation. Required to maintain the heterochromatic state. Associates with centromeres and represses transcription of small non-coding RNAs that are encoded by the clusters of satellite repeats at the centromere. Required to sustain centromeric integrity and genomic stability, particularly during mitosis. Regulates circadian gene expression by repressing the transcriptional activator activity of CLOCK-ARNTL/BMAL1 heterodimer and RORA in a catalytically-independent manner.

Drugs by highest clinical status
Investigative: daminozide (inhibitor); IOX2 (inhibitor)
